GO0000413 protein peptidyl prolyl isomerization
Homo sapiens, miEAA, miRWalk GO mature

microRNAs (55):
hsa-let-7a-5p, hsa-let-7c-5p, hsa-miR-1-3p, hsa-miR-103a-3p, hsa-miR-106b-5p, hsa-miR-1226-3p, hsa-miR-124-3p, hsa-miR-128-3p, hsa-miR-1301-3p, hsa-miR-1307-3p, hsa-miR-132-3p, hsa-miR-149-5p, hsa-miR-155-5p, hsa-miR-17-3p, hsa-miR-181a-5p, hsa-miR-183-5p, hsa-miR-18a-3p, hsa-miR-18a-5p, hsa-miR-197-3p, hsa-miR-21-5p, hsa-miR-218-5p, hsa-miR-22-3p, hsa-miR-23a-3p, hsa-miR-24-3p, hsa-miR-26a-5p,
hsa-miR-26b-5p, hsa-miR-301a-3p, hsa-miR-30c-1-3p, hsa-miR-31-3p, hsa-miR-3200-3p, hsa-miR-320a-3p, hsa-miR-320b, hsa-miR-324-3p, hsa-miR-324-5p, hsa-miR-328-3p, hsa-miR-335-5p, hsa-miR-342-3p, hsa-miR-342-5p, hsa-miR-375-3p, hsa-miR-421, hsa-miR-423-5p, hsa-miR-455-3p, hsa-miR-484, hsa-miR-505-5p, hsa-miR-615-3p, hsa-miR-744-5p, hsa-miR-760, hsa-miR-766-3p, hsa-miR-877-3p, hsa-miR-92a-3p,
hsa-miR-92b-3p, hsa-miR-93-3p, hsa-miR-93-5p, hsa-miR-98-5p, hsa-miR-99b-3p
